GO term: heterotetrameric polyprenyl diphosphate synthase complex
Species: Mus musculus
Database: Gene Ontology annotations
Description: A heterotetrameric complex located in the mitochondrial inner membrane that possesses polyprenyl diphosphate synthase activity involved in the synthesis of the isoprenoid chain of ubiquinone whose length varies between organisms. In S. pombe it is a heterotetramer of Dlp1 and Dps1.
Identifier: GO:0032478
Parent terms: is a polyprenyl diphosphate synthase complex; is a inner mitochondrial membrane protein complex
Aspect: cellular component
Evidence codes: IDA direct assay; IEA electronic annotation; ISO sequence orthology

Genes annotated directly (2):
- Pdss1 (prenyl (solanesyl) diphosphate synthase, subunit 1): part of, IDA PMID:16262699; IEA; ISO
- Pdss2 (prenyl (solanesyl) diphosphate synthase, subunit 2): part of, IDA PMID:16262699; IEA; ISO
